# Night blindness, congenital stationary

Organism: Homo sapiens
Source: Enrichr library DisGeNET
Set type: genes associated with a disease
Resource: https://www.disgenet.org

Genes (26):
FGFR2, TRAPPC9, PDE6B, RBP3, SOCS2, CABP4, NYX, CACNA2D4, RPE65, GRK1, SAG, LRIT3, GPR179, ERG, TRPM1, GPR34, SLC24A1, ABCA4, GNAZ, GRK7, GNB3, USP11, CACNA1F, GNAT1, RHO,
GRM6
